# Dendritic cells, Spleen

Organism: Mus musculus
Source: singleCellBase
Tissue: Spleen

Markers, PMID 31205032 (1):
Itgax

Markers, PMID 31358996 (3):
H2, Itgam, Itgax

Markers, PMID 32094169 (3):
Cst3, S100a4, Tlr7

Papers: Preoperative stimulation of resolution and inflammation blockade eradicates micrometastases | The transcription factor TCF-1 enforces commitment to the innate lymphoid cell lineage | Interferon lambda promotes immune dysregulation and tissue inflammation in TLR7-induced lupus
